Gene set: LINC01938
Species: Homo sapiens
Database: Enrichr library lncHUB lncRNA Co-Expression
Set type: genes whose expression correlates most with the named gene across public RNA-seq samples
Resource: https://amp.pharm.mssm.edu/lnchub/

Genes (100):
OR10K2 TMEM225 DEFB105A DEPDC4 OR5AP2 DAOA OR51B6 OR5C1 MSANTD1 OR6C65 SLC35G5 OR4K2 SLC35G3 GLT6D1 OR51G1 NFILZ SKIDA1 LYPD4 CATSPER4 ZNF483 PRSS37 TMEM271 TAAR5 SCLT1 STPG2
GSTT4 SPATA3 OR7A17 PPP5D1P CYLC2 TRIM64C ZIM3 OR2AT4 SHOX GOLGA8F PLEKHA3 ASB18 KIR3DX1 OR10K1 ZNF442 SPATA4 DKKL1 GOLGA6L2 GOLGA6D GOLGA6C OR51F1 CST8 SEC14L3 DUSP19 OR51S1
SREK1IP1 OR6C76 GOLGA6B OR51A2 POTEM OR51A4 RBMX2 NTMT2 GVQW3 NCR1 TRIM75 OR51A7 DAND5 OR6S1 FGF23 GOLGA6A C20orf203 KCNJ14 CATSPER2 POTEH UBE3D EXD1 NEK5 CD160 OR9Q1
SLC35G4 TEX54 OR51C1 MIP POTEG TEX51 PCDHB1 OR52R1 FAM221B KLHL10 OR51T1 PROP1 SPATA31D4 CBLL2 OR5A1 SLC19A4P OR2B3 GALNTL5 OR5W2 DEFB118 GJD4 RAD51B GOLGA8G IL23R CRX
